Ptosis coloboma mental retardation
Homo sapiens, Enrichr library Rare Diseases AutoRIF ARCHS4 Predictions

Set type: genes associated with a disease
Resource: https://amp.pharm.mssm.edu/geneshot/

Genes (200):
AC090094.1 ACTN1 ACTR2 ACTR3 ADAM9 ADAMTS12 ADAMTS2 ADAMTSL1 ADGRA2 AFAP1 AHNAK ALDH1L2 ALPK2 ANTXR1 ANXA2 ANXA5 ANXA6 ARSJ ASCC3 ATP2B4 BDNF CALD1 CALU CAPN2 CAV1
CAVIN1 CCDC80 CCN1 CCN2 CCND1 CD248 CDC42EP3 CDC50A CDH11 CEMIP CHPF2 CKAP4 CLIC4 CLMP CNN2 COL12A1 COL16A1 COL1A1 COL1A2 COL3A1 COL4A2 COL5A1 COL5A2 COL6A1 COL6A2
COL6A3 COPZ2 CORO1C CREB3L1 CRIM1 CRYBG3 CTHRC1 CTNNA1 DDR2 ECE1 EFEMP1 EFEMP2 EHD2 EMILIN1 EPG5 EVC EXT1 EXT2 FAM114A1 FBLN2 FBLN5 FERMT2 FKBP10 FKBP9 FLII
FLNA FN1 FNDC3B FRMD6 FSTL1 GALNT10 GAS6 GNG12 GPR176 GPX8 GREM1 HDLBP HEG1 IGF2R IGFBP4 IGFBP6 ITGA11 ITGAV ITGB1 ITGB5 ITGBL1 JCAD KDELR3 KIRREL1 LAMA2
LAMA4 LAMB1 LAMB2 LAMC1 LASP1 LAYN LGALS1 LIMA1 LMNA LMO7 LOX LOXL1 LOXL2 LPAR1 LRP1 LTBP1 LTBP2 MARVELD1 MFAP5 MICAL2 MMP2 MRC2 MRGPRF MSN MXRA8
MYH9 MYL9 MYLK MYO1C MYOF NDST1 NEK7 NIBAN2 NID1 NID2 NOTCH2 NT5E NTN4 OSMR PALLD PALM2AKAP2 PAMR1 PARVA PCDHGB5 PDCD1LG2 PDGFRB PDLIM7 PKM PLOD1 PLOD2
PRRX1 PRSS23 PTK7 PXDN PXN RAI14 RCN3 RECK RHOA RPS6KA2 SACS SCARF2 SEC24D SEC61A1 SEPTIN10 SEPTIN11 SERPINE1 SERPINH1 SH3BP4 SHC1 SLC12A4 SLC38A2 SNX18 SPARC SRPX
SYDE1 TAGLN TAX1BP3 TEAD1 TGFB1I1 TGFBI THBS1 TIMP2 TLN1 TMEM43 TPM2 TPM4 TRAM1 TRAM2 TRIO TUBB6 TWSG1 VASN VCL VEGFC VIM WDR1 WNT5B ZNF469 ZYX
